hsa-miR-135b
Homo sapiens, Harmonizome dataset TargetScan Predicted Nonconserved microRNA Targets

Link: http://www.targetscan.org/cgi-bin/targetscan/vert_70/targetscan.cgi?mirg=hsa-miR-135b
Set type: microRNA
Association: target gene-microRNA associations predicted using nonconserved miRNA seed sequences
Measurement: association by computational motif search

Genes (258):
CTSL, UGT2B4, ENPP3, ATMIN, NAP1L2, BCAP29, IL16, GABPB2, VEGFD, ZNF705A, IL31RA, ANKUB1, NUGGC, ZNF705D, ZNF135, PGM2, ADAR, S1PR3, ZNF20, PRP4K, ACSL5, STAU2, GM2A, PDE3B, TMPO,
SIGLEC6, ZFYVE28, CREBZF, OAS2, GULP1, SLC13A4, CCDC179, ZNF718, RPL36AL, TNFRSF11B, EPB41L5, NUDT19, C1QBP, SYNPO2, PBX1, CFLAR, ZNF107, CXCL10, MRPL16, UIMC1, EDIL3, PREPL, MRPL42, KIF15, TIMM8B,
ZNF670, ZNF805, ECT2L, CAMK4, MXD3, ITGA2, SLC1A4, MXRA5, ITGA1, TWSG1, ANGPT2, ZNF69, PCDH18, MRPS12, GK5, GABRG1, NFE2L3, PPIA, KCNE1, DNALI1, HPS3, SLC9A4, IRAG1, ZNF138, CCDC89,
MGAT4A, KCNRG, POLI, KRTAP5-7, FAM111A, SAMD8, DET1, GAS8-AS1, ELOVL6, PLEKHG7, ZNF320, SOWAHB, TREM1, PPP3R2, SUOX, THSD7A, ZNF681, DEPTOR, TMEM236, ASIC5, FARP1, OTC, ZNF215, PAQR3, ATP6V1E1,
TMEM71, DNM3, ABCA9, SPRR3, TENT5D, PABPC4L, ASCC3, DCDC1, ZNF140, ZNF43, CAPRIN1, LITAF, WASF2, ILDR2, CD58, KRTAP24-1, FUCA2, PHF19, NUDT7, ICE1, OPRM1, VCF2, PDCL, TPMT, USH2A,
TCF19, PKIG, NEUROD4, PTGER1, GBE1, NAAA, DIAPH3, CERCAM, CHD7, ZNF92, ZNF440, BEND6, CSPP1, GPRASP3, SAA2, SLC35G3, SUCLG2, ZDHHC13, ZNF468, TBX19, ACOT4, MVB12B, CRLS1, RELCH, PLAG1,
LRATD2, PEG3, C10orf90, CD68, DYNLT3, SH3BGRL2, CCDC85C, NMRAL1, PLA2R1, DDHD1, DDIAS, SMO, CEP135, PGCKA1, SMAD2, TAS2R13, ODF2, ANGPT1, ZNF132, TMPRSS11D, SETDB2, P2RY2, SLC25A46, AMOTL2, CDC45,
KRR1, NTRK2, RELN, TKTL2, HMGB2, LRPPRC, DDX6, N4BP2, CLDN8, TMEM74, ZNF648, AKR1A1, PDGFA, C2orf69, FAM25A, CACUL1, MON1A, CD59, MEIG1, STMN1, SLC26A4, OTUD6B, KCTD14, SMURF2, DYNC2H1,
UBE2H, AKR1E2, GJC3, ANKRD33B, NCR3LG1, PPP1R17, MLANA, PALMD, ZXDA, MST1, ZNF100, GOLGA7, CAAP1, HIBADH, RUMY1, DTL, EMILIN2, SLC25A2, SLC26A7, IGF2BP3, CYP4F22, C4orf46, RMDN2, ARSB, TICRR,
NOTCH2, KRT34, HIF1A, EDN1, UBE2L6, TRMT1L, SLC22A10, GNG3, TCF7, NFS1, ABCA5, ADH4, BIRC2, RBM11, ADAM20, COX7A2L, ZNF182, SH2D3C, C9orf57, ERI2, NIN, HEATR5A, ZNF607, CHSY1, RUMY4,
MAP9, MEGF6, PPM1A, SPSB1, SPINK5, THBS2, ADGB, SLC15A5
